# snx6

Organism: Homo sapiens
Source: Harmonizome dataset GeneRIF Biological Term Annotations
Set type: biological term
Association: gene-biological term associations from literature-supported statements describing functions of genes
Measurement: association by literature curation

sorting nexin 6. This gene encodes a member of the sorting nexin family. Members of this family contain a phox (PX) domain, which is a phosphoinositide binding domain, and are involved in intracellular trafficking. This protein associates with the long isoform of the leptin receptor, the transforming growth factor-beta family of receptor serine-threonine kinases, and with receptor tyrosine kinases for platelet-derived growth factor, insulin, and epidermal growth factor. This protein may form oligomeric complexes with family member proteins through interactions of both the PX domain and the coiled coil regions of the molecules. Translocation of this protein from the cytoplasm to the nucleus occurs after binding to proviral integration site 1 protein. This gene results in two transcripts encoding two distinct isoforms. [provided by RefSeq, Jul 2008] (NCBI Entrez Gene Database, 58533)

Genes (5):
- DUSP15 (dual specificity phosphatase 15)
- SNX5 (sorting nexin 5)
- BACE1 (beta-secretase 1)
- BRMS1 (BRMS1 transcriptional repressor and anoikis regulator)
- SNX6 (sorting nexin 6)
